necrotic cell death: increased (amiodarone)
Saccharomyces cerevisiae S288C, Saccharomyces Genome Database phenotype annotations

Parent terms: is a necrotic cell death: increased

Genes whose perturbation gives this phenotype (1):
- NUC1 (ribonuclease): null, classical genetics, SC glucose PMID:17244531
